Gene list: Abnormal Metanephros Morphology MP:0011364
Species: Mus musculus
Database: Enrichr library MGI Mammalian Phenotype Level 4 2024
Set type: genes associated with a phenotype
Resource: http://www.informatics.jax.org/

Genes (9):
Ctnnbip1, Gdf11, Fgfrl1, Pbx1, Nf1, Rdh10, Fras1, Plxnb1, Foxc1
